Organism: Danio rerio
Source: FishEnrichr library GO Biological Process GeneRIF Predicted zscore
Set type: genes predicted for the term from their co-expression with genes already linked to it

Genes (84):
chd5, c1qtnf4, robo2, glra1, rnf213a, cacna1da, adgra2, slc6a5, heg1, ppp2r3a, myo18ab, tet1, tie1, scn8aa, vps39, dysf, snap25a, kdr, lnx2b, epha4a, egfra, rock2a, chn1, robo4, pdgfrb,
sptan1, slc4a4a, hspb7, cacna1ab, crim1, plxnb2a.1, mical2a, hspg2, cntn1b, camk1da, clcn2b, zbtb4, qkia, jam3b, kdrl, ccdc136b, arhgap1, dusp6, csrp1a, zeb1b, popdc2, mcamb, il6st, slc6a9, myo1cb,
mmp15b, mul2, pi4kaa, epas1b, grk3, cacna1aa, actn2b, itgb1a, cdh5, cdh2, ncor2, zdhhc16a, clstn1, myh10, ndrg4, dazl, pdlim5a, tgfb2, kif1b, ldb2a, myog, eng, vclb, abrab, srgap2,
myo18aa, mef2ca, lrp5, fat1a, wnk1b, eomesa, foxo3b, notch1b, dmxl2

Set: microtubule anchoring (GO:0034453)
